Organism: Gallus gallus
Source: Gene Ontology annotations
Aspect: biological process
Evidence codes: IEA electronic annotation

Genes annotated directly (2):
- A0A8V0XY91: involved in, IEA
- SOX11 (SRY-box 11): involved in, IEA

Further genes annotated to more specific terms (3):
- A0A8V0YYW8
- ASCL1 (achaete-scute family bHLH transcription factor 1)
- PHOX2B (paired like homeobox 2b)

GO term: noradrenergic neuron differentiation
The process in which a relatively unspecialized cell acquires specialized features of an noradrenergic neuron, a neuron that secretes noradrenaline.
Identifier: GO:0003357
Synonyms: norepinephrine secreting neuron differentiation
Parent terms: is a neuron differentiation
Child terms with annotated genes: noradrenergic neuron development (3); noradrenergic neuron fate commitment (1)
